Phenotype: abnormal cementocyte canaliculus morphology
Species: Mus musculus
Database: Mouse Genome Informatics, Mammalian Phenotype annotations of single-gene genotypes
Description: any structural anomaly of the slender canals situated between lacunae of the cellular cementum where cementocyte cytoplasmic (dendritic) processes reside; cementocyte canaliculi appear to be less organized, more sparse, and do they radiate outward, with the majority of them oriented toward the vascular periodontal ligament for nutrition, unlike osteocyte canaliculi which are radiating, more dense and arranged in a complex network
Identifier: MP:0030556
Synonyms: abnormal cementocyte canaliculi morphology
Parent terms: is a abnormal cementocyte lacunocanalicular system morphology

Genes whose perturbation gives this phenotype (1):
- Dmp1 (dentin matrix protein 1): Dmp1<tm1Mis>/Dmp1<tm1Mis> PMID:18573980
